microRNA set: ATP binding (GO:0005524) (part 2 of 2)
Species: Homo sapiens
Database: miEAA, GO Annotations indirect mature

microRNAs, continued:
hsa-miR-519a-5p, hsa-miR-367-3p, hsa-miR-548ap-5p, hsa-miR-2054, hsa-miR-548t-3p, hsa-miR-132-3p, hsa-miR-3664-3p, hsa-miR-3945, hsa-miR-6722-3p, hsa-miR-3612, hsa-miR-8085, hsa-miR-140-5p, hsa-miR-328-5p, hsa-miR-5695, hsa-miR-106b-3p, hsa-miR-4477b, hsa-miR-4257, hsa-miR-367-5p, hsa-miR-6812-3p, hsa-miR-4453, hsa-miR-181b-3p, hsa-miR-4435, hsa-miR-3659, hsa-miR-3681-5p, hsa-miR-5007-5p,
hsa-miR-6807-5p, hsa-miR-1915-3p, hsa-miR-1279, hsa-miR-6754-5p, hsa-miR-335-3p, hsa-miR-1184, hsa-miR-342-5p, hsa-miR-6895-3p, hsa-miR-5682, hsa-miR-548ac, hsa-miR-522-3p, hsa-miR-6745, hsa-miR-3160-5p, hsa-miR-6873-5p, hsa-miR-6758-3p, hsa-miR-519a-3p, hsa-miR-500b-5p, hsa-miR-6795-3p, hsa-miR-7112-5p, hsa-miR-4493, hsa-miR-3662, hsa-miR-6848-3p, hsa-miR-5010-3p, hsa-miR-320d, hsa-miR-6869-5p,
hsa-miR-128-2-5p, hsa-miR-6854-5p, hsa-miR-3191-3p, hsa-miR-8055, hsa-miR-6819-3p, hsa-miR-7855-5p, hsa-miR-548ak, hsa-miR-302d-5p, hsa-miR-3156-5p, hsa-miR-4302, hsa-miR-374b-3p, hsa-miR-6730-5p, hsa-miR-6728-5p, hsa-miR-29a-5p, hsa-miR-4516, hsa-miR-4645-3p, hsa-miR-3132, hsa-miR-624-5p, hsa-miR-450b-5p, hsa-miR-615-5p, hsa-miR-1208, hsa-miR-4534, hsa-miR-4650-3p, hsa-miR-3126-3p, hsa-miR-876-3p,
hsa-miR-188-5p, hsa-miR-219a-2-3p, hsa-miR-369-3p, hsa-miR-499b-5p, hsa-miR-30c-5p, hsa-miR-196a-3p, hsa-miR-4772-3p, hsa-miR-5196-3p, hsa-miR-7977, hsa-miR-425-3p, hsa-miR-4804-5p, hsa-miR-3606-5p, hsa-miR-4646-3p, hsa-miR-4714-3p, hsa-miR-6791-3p, hsa-miR-548az-3p, hsa-miR-1262, hsa-miR-548ab, hsa-miR-185-5p, hsa-miR-3121-3p, hsa-miR-708-5p, hsa-miR-1200, hsa-miR-6875-3p, hsa-miR-6794-3p, hsa-miR-6880-5p,
hsa-miR-4421, hsa-miR-106a-5p, hsa-miR-3692-3p, hsa-miR-6511a-5p, hsa-miR-552-3p, hsa-miR-3173-5p, hsa-miR-4724-3p, hsa-miR-23a-5p, hsa-miR-301b-3p, hsa-miR-409-5p, hsa-miR-298, hsa-miR-502-5p, hsa-let-7a-3p, hsa-miR-5689, hsa-miR-5586-3p, hsa-miR-4501, hsa-miR-301a-5p, hsa-miR-4667-5p, hsa-miR-605-3p, hsa-miR-606, hsa-miR-3529-3p, hsa-miR-603, hsa-miR-4694-3p, hsa-miR-4999-5p, hsa-miR-184,
hsa-miR-19b-2-5p, hsa-miR-568, hsa-miR-4773, hsa-miR-1264, hsa-miR-6768-3p, hsa-miR-654-3p, hsa-miR-4310, hsa-miR-4762-5p, hsa-miR-141-5p, hsa-miR-6895-5p, hsa-miR-4499, hsa-miR-6878-5p, hsa-miR-4706, hsa-miR-20b-5p, hsa-miR-130b-5p, hsa-miR-525-5p, hsa-miR-6770-5p, hsa-miR-7156-5p, hsa-miR-192-5p, hsa-miR-4708-3p, hsa-miR-7154-5p, hsa-miR-1224-3p, hsa-miR-1180-3p, hsa-miR-4671-3p, hsa-miR-1182,
hsa-miR-183-3p, hsa-miR-363-3p, hsa-miR-379-5p, hsa-miR-3925-5p, hsa-miR-3668, hsa-miR-6857-3p, hsa-miR-3179, hsa-miR-17-3p, hsa-miR-26b-5p, hsa-miR-597-5p, hsa-miR-324-5p, hsa-miR-7113-3p, hsa-miR-3912-5p, hsa-miR-6863, hsa-miR-4712-5p, hsa-miR-6777-5p, hsa-miR-767-5p, hsa-miR-4438, hsa-miR-548x-5p, hsa-miR-372-5p, hsa-miR-629-5p, hsa-miR-509-3-5p, hsa-miR-21-5p, hsa-miR-1197, hsa-miR-548ag,
hsa-miR-660-3p, hsa-miR-449a, hsa-miR-34a-5p, hsa-miR-3065-3p, hsa-miR-6726-3p, hsa-miR-3158-5p, hsa-miR-765, hsa-miR-650, hsa-miR-1304-3p, hsa-miR-3613-3p, hsa-miR-1298-5p, hsa-miR-6750-5p, hsa-miR-3120-5p, hsa-miR-548aj-5p, hsa-miR-16-1-3p, hsa-miR-4744, hsa-miR-7-5p, hsa-miR-4303, hsa-miR-378e, hsa-miR-548ae-3p, hsa-miR-6730-3p, hsa-miR-200b-5p, hsa-miR-106b-5p, hsa-miR-655-3p, hsa-miR-451b,
hsa-miR-4439, hsa-miR-6840-3p, hsa-miR-4433a-3p, hsa-miR-4538, hsa-miR-3180-5p, hsa-miR-4523, hsa-miR-3616-3p, hsa-miR-6867-5p, hsa-miR-6830-5p, hsa-miR-518a-3p, hsa-miR-7107-5p, hsa-miR-3692-5p, hsa-miR-6818-5p, hsa-miR-610, hsa-miR-769-5p, hsa-miR-645, hsa-miR-1250-5p, hsa-miR-1193, hsa-miR-526a-5p, hsa-miR-6503-5p, hsa-miR-483-3p, hsa-miR-942-5p, hsa-miR-6741-5p, hsa-miR-4646-5p, hsa-miR-4802-3p,
hsa-miR-4657, hsa-miR-548e-3p, hsa-miR-3120-3p, hsa-miR-4783-5p, hsa-miR-4429, hsa-miR-1256, hsa-miR-6889-5p, hsa-miR-4287, hsa-miR-449b-3p, hsa-miR-3680-3p, hsa-miR-518f-3p, hsa-miR-6737-5p, hsa-miR-616-3p, hsa-miR-4294, hsa-miR-5088-3p, hsa-miR-4327, hsa-miR-6838-5p, hsa-miR-493-5p, hsa-miR-518d-3p, hsa-miR-3122, hsa-miR-6748-3p, hsa-miR-4263, hsa-miR-5589-3p, hsa-miR-7107-3p, hsa-miR-632,
hsa-miR-1827, hsa-miR-4634, hsa-miR-154-3p, hsa-miR-324-3p, hsa-miR-488-3p, hsa-miR-5590-3p, hsa-miR-4679, hsa-miR-1224-5p, hsa-miR-4732-3p, hsa-miR-3928-5p, hsa-miR-583, hsa-miR-4527, hsa-miR-6769a-3p, hsa-miR-375-3p, hsa-miR-542-3p, hsa-miR-3675-3p, hsa-miR-130b-3p, hsa-miR-522-5p, hsa-miR-515-3p, hsa-miR-3925-3p, hsa-miR-6127, hsa-miR-1976, hsa-miR-564, hsa-miR-4668-3p, hsa-miR-4770,
hsa-miR-5703, hsa-miR-4432, hsa-miR-7159-5p, hsa-miR-1178-5p, hsa-miR-3156-3p, hsa-miR-483-5p, hsa-miR-33b-5p, hsa-miR-769-3p, hsa-miR-6875-5p, hsa-miR-187-5p, hsa-miR-3934-3p, hsa-miR-6732-3p, hsa-miR-532-3p, hsa-miR-4675, hsa-miR-5192, hsa-miR-491-5p, hsa-miR-3929, hsa-miR-181d-5p, hsa-miR-4665-5p, hsa-miR-6134, hsa-miR-485-5p, hsa-miR-107, hsa-miR-8077, hsa-miR-7976, hsa-miR-515-5p,
hsa-miR-4774-5p, hsa-miR-496, hsa-miR-6746-5p, hsa-miR-550b-2-5p, hsa-miR-6834-5p, hsa-miR-3651, hsa-miR-592, hsa-miR-182-5p, hsa-miR-6792-3p, hsa-miR-1284, hsa-miR-5197-5p, hsa-miR-4747-3p, hsa-miR-3177-5p, hsa-miR-144-5p, hsa-miR-889-3p, hsa-miR-7851-3p, hsa-miR-3184-5p, hsa-miR-4757-3p, hsa-miR-30a-5p, hsa-miR-1305, hsa-miR-518f-5p, hsa-miR-433-3p, hsa-miR-6796-3p, hsa-miR-6871-3p, hsa-miR-19b-3p,
hsa-miR-302c-5p, hsa-miR-548c-5p, hsa-miR-541-3p, hsa-miR-516a-3p, hsa-miR-6088, hsa-miR-1228-3p, hsa-miR-7108-3p, hsa-miR-4318, hsa-miR-10b-3p, hsa-miR-6837-5p, hsa-miR-6861-5p, hsa-miR-663a, hsa-miR-18a-5p, hsa-miR-671-5p, hsa-miR-4667-3p, hsa-miR-4283, hsa-miR-146a-3p, hsa-miR-1255b-5p, hsa-miR-3920, hsa-miR-423-3p, hsa-miR-199b-5p, hsa-miR-744-5p, hsa-miR-4642, hsa-miR-154-5p, hsa-miR-7153-5p,
hsa-miR-6126, hsa-miR-3617-5p, hsa-miR-6829-5p, hsa-miR-105-3p, hsa-miR-6887-5p, hsa-miR-499b-3p, hsa-miR-539-5p, hsa-miR-6752-3p, hsa-miR-6773-5p, hsa-miR-122-3p, hsa-miR-3168, hsa-miR-148b-3p, hsa-miR-6877-5p, hsa-miR-5009-3p, hsa-miR-4703-5p, hsa-miR-1301-5p, hsa-miR-6740-5p, hsa-miR-8058, hsa-miR-7151-3p, hsa-miR-3682-5p, hsa-miR-3622a-3p, hsa-miR-5683, hsa-miR-194-3p, hsa-miR-4418, hsa-miR-511-5p,
hsa-miR-8063, hsa-miR-100-5p, hsa-miR-3141, hsa-miR-6510-5p, hsa-miR-29a-3p, hsa-miR-6819-5p, hsa-miR-4280, hsa-miR-1306-5p, hsa-miR-8052, hsa-miR-4536-5p, hsa-miR-452-5p, hsa-miR-494-3p, hsa-miR-4769-5p, hsa-miR-508-5p, hsa-miR-4488, hsa-miR-134-5p, hsa-miR-4297, hsa-miR-892c-5p, hsa-miR-6760-5p, hsa-miR-4659b-5p, hsa-miR-4764-5p, hsa-miR-548f-5p, hsa-miR-548m, hsa-miR-212-3p, hsa-miR-4729,
hsa-miR-5588-3p, hsa-miR-450a-1-3p, hsa-miR-4482-3p, hsa-miR-4669, hsa-miR-4664-5p, hsa-miR-639, hsa-miR-6865-5p, hsa-miR-8086, hsa-miR-1229-3p, hsa-miR-455-5p, hsa-miR-146b-3p, hsa-miR-527, hsa-miR-571, hsa-miR-4643, hsa-miR-660-5p, hsa-miR-5100, hsa-miR-3942-3p, hsa-miR-3960, hsa-miR-502-3p, hsa-miR-181b-5p, hsa-miR-1303, hsa-miR-624-3p, hsa-miR-6826-3p, hsa-miR-3126-5p, hsa-miR-4651,
hsa-miR-589-3p, hsa-miR-548x-3p, hsa-miR-3124-3p, hsa-miR-4670-3p, hsa-miR-374a-3p, hsa-miR-941, hsa-miR-25-3p, hsa-miR-370-3p, hsa-let-7b-3p, hsa-miR-302c-3p, hsa-miR-873-5p, hsa-miR-6774-5p, hsa-miR-33a-5p, hsa-miR-320e, hsa-let-7d-5p, hsa-miR-96-5p, hsa-miR-4434, hsa-miR-6805-3p, hsa-miR-943, hsa-miR-3927-3p, hsa-miR-377-3p, hsa-miR-548h-5p, hsa-miR-6078, hsa-miR-4319, hsa-miR-301a-3p,
hsa-miR-449b-5p, hsa-miR-4420, hsa-miR-4483, hsa-miR-6783-5p, hsa-miR-1183, hsa-miR-2115-3p, hsa-miR-142-3p, hsa-miR-6891-5p, hsa-miR-1236-5p, hsa-miR-4781-5p, hsa-miR-320a-3p, hsa-miR-29b-2-5p, hsa-miR-1913, hsa-miR-548t-5p, hsa-miR-3187-5p, hsa-miR-6780b-5p, hsa-miR-5591-5p, hsa-miR-580-5p, hsa-miR-4701-3p, hsa-miR-6806-3p, hsa-miR-4464, hsa-miR-1343-5p, hsa-miR-3199, hsa-miR-6866-5p, hsa-miR-3148,
hsa-miR-124-3p, hsa-miR-384, hsa-miR-6808-5p, hsa-miR-623, hsa-miR-548ay-5p, hsa-miR-186-3p, hsa-miR-3192-3p, hsa-miR-6851-5p, hsa-miR-4793-3p, hsa-miR-432-3p, hsa-miR-545-3p, hsa-miR-3919, hsa-miR-1272, hsa-miR-4311, hsa-miR-519b-3p, hsa-miR-520a-5p, hsa-miR-4447, hsa-miR-557, hsa-miR-1257, hsa-miR-633, hsa-miR-6752-5p, hsa-miR-6850-3p, hsa-miR-4678, hsa-miR-4266, hsa-miR-4511,
hsa-miR-4519, hsa-miR-6844, hsa-miR-621, hsa-miR-1301-3p, hsa-miR-657, hsa-miR-6892-5p, hsa-miR-504-3p, hsa-miR-4660, hsa-miR-6073, hsa-miR-548au-3p, hsa-miR-6797-5p, hsa-miR-374b-5p, hsa-miR-3614-3p, hsa-miR-6809-5p, hsa-miR-4632-5p, hsa-miR-4300, hsa-miR-30a-3p, hsa-miR-6848-5p, hsa-miR-4317, hsa-miR-3167, hsa-miR-373-5p, hsa-miR-8070, hsa-miR-4640-5p, hsa-miR-30b-5p, hsa-miR-6789-5p,
hsa-miR-4717-3p, hsa-miR-3667-3p, hsa-miR-3924, hsa-miR-8061, hsa-let-7a-5p, hsa-miR-6081, hsa-miR-4484, hsa-miR-34b-5p, hsa-miR-7161-3p, hsa-miR-8071, hsa-miR-1296-3p, hsa-miR-4661-3p, hsa-miR-4433b-3p, hsa-miR-6742-5p, hsa-miR-5701, hsa-miR-548g-5p, hsa-miR-1179, hsa-miR-6731-5p, hsa-miR-3942-5p, hsa-miR-6765-3p, hsa-miR-6734-3p, hsa-miR-345-5p, hsa-miR-6772-3p, hsa-miR-5093, hsa-miR-4766-5p,
hsa-miR-4298, hsa-miR-4436b-3p, hsa-miR-1278, hsa-miR-567, hsa-miR-1293, hsa-miR-6739-5p, hsa-miR-6755-3p, hsa-miR-6852-5p, hsa-miR-3155a, hsa-miR-6882-5p, hsa-miR-4256, hsa-miR-1323, hsa-miR-1207-5p, hsa-miR-3140-3p, hsa-miR-4762-3p, hsa-miR-4743-3p, hsa-miR-1260b, hsa-miR-4795-5p, hsa-miR-326, hsa-miR-548v, hsa-miR-6082, hsa-miR-4524a-5p, hsa-miR-214-3p, hsa-miR-608, hsa-miR-548w,
hsa-miR-409-3p, hsa-miR-5681a, hsa-miR-4784, hsa-miR-6797-3p, hsa-miR-346, hsa-miR-4467, hsa-miR-7113-5p, hsa-miR-3688-3p, hsa-miR-92a-1-5p, hsa-miR-4747-5p, hsa-miR-573, hsa-miR-5189-3p, hsa-miR-4757-5p, hsa-miR-193b-5p, hsa-miR-3529-5p, hsa-miR-3619-5p, hsa-miR-1587, hsa-miR-4647, hsa-miR-548d-5p, hsa-miR-34c-5p, hsa-miR-20a-3p, hsa-miR-2276-5p, hsa-miR-2392, hsa-miR-455-3p, hsa-miR-485-3p,
hsa-miR-6877-3p, hsa-miR-6843-3p, hsa-miR-1275, hsa-miR-3665, hsa-miR-1910-5p, hsa-miR-3976, hsa-miR-4688, hsa-miR-4498, hsa-miR-4504, hsa-miR-518d-5p, hsa-miR-1269b, hsa-miR-8082, hsa-miR-148a-5p, hsa-miR-4328, hsa-miR-888-3p, hsa-miR-3921, hsa-miR-6747-5p, hsa-miR-4756-5p, hsa-miR-5583-3p, hsa-miR-487a-5p, hsa-miR-629-3p, hsa-miR-218-5p, hsa-miR-664a-3p, hsa-miR-330-5p, hsa-miR-6744-3p,
hsa-miR-4719, hsa-miR-4649-3p, hsa-miR-6833-5p, hsa-miR-3679-3p, hsa-miR-7110-5p, hsa-miR-4712-3p, hsa-miR-627-5p, hsa-miR-6890-3p, hsa-miR-942-3p, hsa-miR-4492, hsa-miR-4451, hsa-miR-4522, hsa-miR-373-3p, hsa-miR-6758-5p, hsa-miR-4285, hsa-miR-1180-5p, hsa-miR-631, hsa-miR-874-5p, hsa-miR-34c-3p, hsa-miR-299-3p, hsa-miR-378c, hsa-miR-4715-3p, hsa-miR-216a-5p, hsa-miR-548at-3p, hsa-miR-500a-5p,
hsa-miR-188-3p, hsa-miR-195-5p, hsa-miR-1324, hsa-miR-4320, hsa-miR-223-5p, hsa-miR-195-3p, hsa-miR-1185-1-3p, hsa-miR-6874-3p, hsa-miR-181a-5p, hsa-miR-1227-5p, hsa-miR-4740-3p, hsa-miR-885-5p, hsa-miR-3194-3p, hsa-miR-646, hsa-miR-3974, hsa-miR-217-5p, hsa-miR-558, hsa-miR-548ao-5p, hsa-miR-412-3p, hsa-miR-6502-3p, hsa-miR-8076, hsa-miR-6835-5p, hsa-miR-5007-3p, hsa-miR-223-3p, hsa-miR-6861-3p,
hsa-miR-5699-3p, hsa-miR-5685, hsa-miR-4696, hsa-miR-5690, hsa-miR-27b-3p, hsa-miR-3678-3p, hsa-miR-4659b-3p, hsa-miR-6770-3p, hsa-miR-6864-5p, hsa-miR-4797-5p, hsa-miR-7157-5p, hsa-miR-422a, hsa-miR-4677-5p, hsa-miR-122b-5p, hsa-miR-26a-5p, hsa-miR-5003-5p, hsa-miR-5693, hsa-miR-92b-5p, hsa-miR-4255, hsa-miR-519e-3p, hsa-miR-149-5p, hsa-miR-302b-5p, hsa-miR-4698, hsa-miR-149-3p, hsa-miR-4723-3p,
hsa-miR-1295b-3p, hsa-miR-6813-3p, hsa-miR-4716-3p, hsa-miR-4741, hsa-miR-383-3p, hsa-miR-4745-5p, hsa-miR-7106-5p, hsa-miR-6717-5p, hsa-miR-1286, hsa-miR-548aj-3p, hsa-miR-205-5p, hsa-miR-6511b-3p, hsa-miR-760, hsa-miR-15b-3p, hsa-miR-3606-3p, hsa-miR-3180, hsa-miR-19a-3p, hsa-miR-1295b-5p, hsa-miR-2052, hsa-miR-589-5p, hsa-miR-4699-5p, hsa-miR-6513-3p, hsa-miR-3940-3p, hsa-miR-520d-3p, hsa-miR-4662b,
hsa-miR-922, hsa-miR-4999-3p, hsa-miR-450b-3p, hsa-miR-4763-3p, hsa-miR-4635, hsa-miR-6778-3p, hsa-miR-6727-3p, hsa-miR-7155-3p, hsa-miR-6893-5p, hsa-miR-7706, hsa-miR-939-3p, hsa-miR-3622b-5p, hsa-miR-888-5p, hsa-miR-4793-5p, hsa-miR-4787-5p, hsa-miR-133a-3p, hsa-miR-134-3p, hsa-miR-199a-5p, hsa-miR-136-3p, hsa-miR-6780b-3p, hsa-miR-4748, hsa-miR-1248, hsa-miR-4789-5p, hsa-miR-3689c, hsa-miR-4671-5p,
hsa-miR-584-3p, hsa-miR-4697-5p, hsa-miR-181c-5p, hsa-miR-214-5p, hsa-miR-2467-3p, hsa-miR-2278, hsa-miR-363-5p, hsa-miR-6888-5p, hsa-miR-4796-3p, hsa-miR-138-5p, hsa-miR-181a-3p, hsa-miR-6736-3p, hsa-miR-556-5p, hsa-miR-6824-3p, hsa-miR-561-5p, hsa-miR-6870-5p, hsa-miR-3909, hsa-miR-6852-3p, hsa-miR-3660, hsa-miR-18b-5p, hsa-miR-6753-3p, hsa-miR-218-2-3p, hsa-miR-6886-5p, hsa-miR-4291, hsa-miR-7161-5p,
hsa-miR-7110-3p, hsa-miR-8079, hsa-miR-5590-5p, hsa-miR-6876-3p, hsa-miR-6769b-3p, hsa-miR-4777-5p, hsa-miR-147b-3p, hsa-miR-548ay-3p, hsa-miR-5009-5p, hsa-miR-3155b, hsa-miR-7854-3p, hsa-miR-200c-5p, hsa-miR-519c-5p, hsa-miR-4720-5p, hsa-miR-3685, hsa-miR-3129-5p, hsa-miR-5588-5p, hsa-miR-4329, hsa-miR-1271-5p, hsa-miR-34b-3p, hsa-miR-4693-3p, hsa-miR-1-3p, hsa-miR-1288-5p, hsa-miR-5589-5p, hsa-miR-328-3p,
hsa-miR-6502-5p, hsa-miR-548at-5p, hsa-miR-4326, hsa-miR-6865-3p, hsa-miR-6871-5p, hsa-miR-4322, hsa-miR-30e-5p, hsa-miR-3657, hsa-miR-5581-3p, hsa-miR-8089, hsa-miR-4782-5p, hsa-miR-3164, hsa-miR-940, hsa-miR-1252-3p, hsa-miR-511-3p, hsa-miR-203b-3p, hsa-miR-6499-5p, hsa-miR-4436b-5p, hsa-miR-4751, hsa-miR-211-5p, hsa-miR-489-3p, hsa-miR-1909-5p, hsa-miR-4749-3p, hsa-miR-495-3p, hsa-miR-4682,
hsa-miR-7158-5p, hsa-miR-4752, hsa-miR-600, hsa-miR-1-5p, hsa-miR-548ax, hsa-miR-4745-3p, hsa-miR-3157-3p, hsa-miR-510-5p, hsa-miR-215-3p, hsa-miR-6726-5p, hsa-miR-329-5p, hsa-miR-3123, hsa-miR-6822-3p, hsa-miR-6794-5p, hsa-miR-345-3p, hsa-miR-1244, hsa-miR-27a-5p, hsa-miR-520g-3p, hsa-miR-1234-3p, hsa-miR-210-5p, hsa-miR-4683, hsa-miR-656-5p, hsa-miR-6781-5p, hsa-miR-6720-5p, hsa-miR-3121-5p,
hsa-miR-8064, hsa-miR-5195-5p, hsa-miR-6739-3p, hsa-miR-3688-5p, hsa-miR-758-5p, hsa-miR-548aa, hsa-miR-196b-5p, hsa-miR-4677-3p, hsa-miR-5006-5p, hsa-miR-17-5p, hsa-miR-1249-3p, hsa-miR-3611, hsa-miR-4662a-3p, hsa-miR-4726-5p, hsa-miR-4755-5p, hsa-miR-32-3p, hsa-miR-5047, hsa-miR-199b-3p, hsa-miR-4425, hsa-miR-1267, hsa-miR-4705, hsa-miR-338-3p, hsa-miR-155-3p, hsa-miR-3136-5p, hsa-miR-4524a-3p,
hsa-miR-4666a-3p, hsa-miR-655-5p, hsa-miR-433-5p, hsa-miR-5702, hsa-miR-365b-5p, hsa-miR-376a-2-5p, hsa-miR-3188, hsa-miR-4750-3p, hsa-miR-487b-5p, hsa-miR-3152-3p, hsa-miR-7515, hsa-miR-873-3p, hsa-miR-3677-5p, hsa-miR-500b-3p, hsa-miR-4728-3p, hsa-miR-7843-5p, hsa-miR-6832-3p, hsa-miR-548ar-5p, hsa-miR-302a-3p, hsa-miR-4794, hsa-miR-4676-3p, hsa-miR-4251, hsa-miR-3157-5p, hsa-miR-3173-3p, hsa-miR-3198,
hsa-miR-99b-5p, hsa-miR-6853-5p, hsa-miR-6799-3p, hsa-miR-548aw, hsa-miR-7853-5p, hsa-miR-6508-5p, hsa-miR-548j-5p, hsa-miR-2682-3p, hsa-miR-93-3p, hsa-miR-30b-3p, hsa-miR-6879-3p, hsa-miR-7156-3p, hsa-miR-6750-3p, hsa-miR-626, hsa-miR-4680-5p, hsa-miR-8087, hsa-miR-4676-5p, hsa-miR-3189-5p, hsa-miR-574-3p, hsa-miR-4450, hsa-miR-301b-5p, hsa-miR-766-5p, hsa-miR-452-3p, hsa-miR-4691-5p, hsa-miR-2117,
hsa-miR-1225-3p, hsa-miR-641, hsa-miR-466, hsa-miR-4768-3p, hsa-miR-6729-3p, hsa-miR-659-3p, hsa-miR-6747-3p, hsa-miR-4709-3p, hsa-miR-501-3p, hsa-miR-4720-3p, hsa-miR-101-5p, hsa-miR-548aq-3p, hsa-miR-4685-3p, hsa-miR-4521, hsa-miR-3911, hsa-miR-587, hsa-miR-4732-5p, hsa-miR-8065, hsa-miR-3163, hsa-miR-30c-1-3p, hsa-miR-4632-3p, hsa-miR-7845-5p, hsa-miR-6847-3p, hsa-miR-487b-3p, hsa-miR-128-3p,
hsa-miR-4663, hsa-miR-1247-3p, hsa-miR-6832-5p, hsa-miR-1266-3p, hsa-miR-7-1-3p, hsa-miR-636, hsa-miR-758-3p, hsa-miR-665, hsa-miR-3149, hsa-miR-6079, hsa-miR-8053, hsa-miR-5008-5p, hsa-miR-3200-5p, hsa-miR-3189-3p, hsa-miR-219b-3p, hsa-miR-4536-3p, hsa-miR-744-3p, hsa-miR-377-5p, hsa-miR-4457, hsa-miR-6880-3p, hsa-miR-548u, hsa-miR-520e-3p, hsa-miR-3678-5p, hsa-miR-99a-3p, hsa-miR-6733-5p,
hsa-miR-4707-3p, hsa-miR-548av-3p, hsa-miR-4526, hsa-miR-4749-5p, hsa-miR-191-5p, hsa-miR-920, hsa-miR-3065-5p, hsa-miR-6890-5p, hsa-miR-374a-5p, hsa-miR-3941, hsa-miR-216b-5p, hsa-miR-3183, hsa-miR-296-3p, hsa-miR-1250-3p, hsa-miR-3145-5p, hsa-miR-6776-3p, hsa-miR-3671, hsa-miR-1238-5p, hsa-miR-1296-5p, hsa-miR-6756-3p, hsa-miR-548c-3p, hsa-miR-3927-5p, hsa-miR-6771-3p, hsa-miR-140-3p, hsa-miR-3621,
hsa-miR-4481, hsa-miR-506-3p, hsa-miR-7162-5p, hsa-miR-4641, hsa-miR-193a-5p, hsa-miR-497-5p, hsa-miR-143-5p, hsa-miR-15a-5p, hsa-miR-5197-3p, hsa-miR-3178, hsa-miR-7848-3p, hsa-miR-7852-3p, hsa-miR-378b, hsa-miR-221-3p, hsa-miR-3064-3p, hsa-miR-6823-3p, hsa-miR-1225-5p, hsa-miR-3975, hsa-miR-4520-2-3p, hsa-miR-339-5p, hsa-miR-129-5p, hsa-miR-3943, hsa-miR-6503-3p, hsa-miR-486-3p, hsa-miR-6787-5p,
hsa-miR-3150a-3p, hsa-miR-3654, hsa-miR-202-3p, hsa-miR-4423-5p, hsa-miR-6782-3p, hsa-miR-4804-3p, hsa-miR-4290, hsa-miR-4533, hsa-miR-224-3p, hsa-miR-3160-3p, hsa-miR-892c-3p, hsa-miR-4726-3p, hsa-miR-548ad-5p, hsa-miR-6798-5p, hsa-miR-490-3p, hsa-miR-411-3p, hsa-miR-520c-5p, hsa-miR-874-3p, hsa-miR-759, hsa-miR-4638-3p, hsa-miR-4509, hsa-miR-33b-3p, hsa-miR-550a-3-5p, hsa-miR-145-3p, hsa-miR-4755-3p
